Organism: Pseudomonas aeruginosa PAO1
Source: Gene Ontology annotations
Aspect: molecular function
Evidence codes: IBA biological aspect of ancestor

Genes annotated directly (1):
- PA4634 (hypothetical protein): enables, IBA

GO term: DNA-(abasic site) binding
Binding to a DNA site that has neither a purine nor a pyrimidine base. Apurinic sites can form spontaneously or when DNA glycosylase removes a damaged base.
Identifier: GO:0140431
Synonyms: DNA AP site binding; DNA-(apurinic site/apyrimidinic site) binding
Parent terms: is a damaged DNA binding
